# PD134132

Organism: Homo sapiens
Source: Probes & Drugs

Targets (5):
- CCNE1 (cyclin E1): biochemical pActivity 6.02
- CDC7 (cell division cycle 7): biochemical pActivity 8.92
- CDK2 (cyclin dependent kinase 2): biochemical pActivity 6.02
- DBF4 (DBF4-CDC7 kinase regulatory subunit): biochemical pActivity 8.92
- ROCK1 (Rho associated coiled-coil containing protein kinase 1): biochemical pActivity 6.09
